Disease: spastic quadriplegic cerebral palsy 3
Species: Homo sapiens
Database: Rat Genome Database disease ontology annotations
Description: A spastic quadriplegic cerebral palsy that has material basis in homozygous mutation in the ADD3 gene on chromosome 10q24.
Identifier: DOID:0081361
Synonyms: ADD3-RELATED CONDITION; CPSQ3
Parent terms: is a autosomal recessive disease; is a spastic quadriplegic cerebral palsy
Evidence codes: IAGP association of genotype and phenotype

Genes annotated directly (1):
- ADD3 (adducin 3): IAGP from OMIM; IAGP from ClinVar PMID:23836506; IAGP from ClinVar PMID:25741868; 1 more
